Organism: Homo sapiens
Source: TransmiR v3, literature

Activated microRNAs (3):
- hsa-mir-146a: PMID 19333945
- hsa-mir-9: PMID 19289835, 23078795
- hsa-mir-21: feedback loop; PMID 23078795

Transcription factor: IL1B (interleukin 1 beta)
